# duodenum cancer

Organism: Homo sapiens
Source: Harmonizome dataset DISEASES Text-mining Gene-Disease Association Evidence Scores
Set type: disease
Association: gene-disease associations from automated text-mining of biomedical literature
Measurement: association by text-mining

A small intestine cancer that is located_in the beginning section of the small intestine. (Human Disease Ontology, DOID_10021)

Genes (160):
S100G, SST, MEN1, MUC2, GAST, KRT7, TRPV6, KRT20, EPHA10, MUC1, EPHA8, CDX2, KRAS, MUC5B, MUC6, EPHA3, GRPR, MIR192, EPHA6, MSH2, NRAS, MANEAL, HRAS, MANEA, CALB1,
TP53, MSH6, MUTYH, CEMIP, PMS2, ZNF135, MSH3, FSCN1, MIR217, SLC2A5, MCRIP2, KHK, XAGE1B, RAD17, FSCN3, MLH1, EPHB6, SSPN, EPHB1, FSCN2, EPHA5, ANGPTL7, PODXL, SLC34A1, PABPC1,
OCM2, PHF12, OCM, PTH, NMB, EPHA7, TRPV5, POLK, IFITM1, GRP, PDPN, GC, AGR2, EPHA1, PTGS2, SLC25A13, PIGR, EPHB3, NAA10, EFNA5, RFC2, LRBA, CHFR, ENO2, KIT,
SMPD2, EBAG9, BIRC7, TGFBR2, MIB1, UMPS, CEACAM8, LRPAP1, KRT17, RNASE1, ABCG8, TFF2, PPY, SDF4, EPHB2, EPHB4, CCKAR, CCND1, DACH1, MKI67, HMX1, S100A6, VDR, BTC, CTTN,
FKBP1A, SLC29A1, CDH1, RNASEL, CA3, S100P, RRM2, TFF1, SMAD4, CA8, MIR221, FBN2, AXIN2, NONO, CD34, PIK3CA, CDKN1B, IFNA21, ZEB2, SHH, CA1, RNASE2, MUC4, VHL, S100A4,
MSLN, MGP, IFNA17, CFD, CASP7, ALPG, ALPP, ALPL, CELA1, CDKN2A, CELA3B, BAX, NF1, SLC18A2, AREG, RUNX3, SPARC, MMUT, TCF3, SOX9, NEUROD1, TFPI, BECN1, FGD1, SOX2,
MNX1, CCK, GNAS, RNASEH2A, F2, PDGFRA, CALCA, AMH, CREB1, GCG
